Organism: Mus musculus (genes given as human orthologs)
Source: Harmonizome dataset MPO Gene-Phenotype Associations
Set type: phenotype
Association: gene-phenotype associations from phenotyping studies of knockout mice
Measurement: association by various assays depending on phenotype

Genes (25):
- GIMAP6 (GTPase, IMAP family member 6)
- ADGRB1 (adhesion G protein-coupled receptor B1)
- AVPR2 (arginine vasopressin receptor 2)
- CUL7 (cullin 7)
- LOC102723475 (potassium voltage-gated channel subfamily E regulatory subunit 1B)
- IFT20 (intraflagellar transport 20)
- STARD8 (StAR related lipid transfer domain containing 8)
- CBX6 (chromobox 6)
- KCNJ16 (potassium inwardly rectifying channel subfamily J member 16)
- WWOX (WW domain containing oxidoreductase)
- GHR (growth hormone receptor)
- MYO6 (myosin VI)
- SLCO1B3 (solute carrier organic anion transporter family member 1B3)
- MC2R (melanocortin 2 receptor)
- USH1C (USH1 protein network component harmonin)
- DNAJC19 (DnaJ heat shock protein family (Hsp40) member C19)
- SLC5A2 (solute carrier family 5 member 2)
- DDOST (dolichyl-diphosphooligosaccharide--protein glycosyltransferase non-catalytic subunit)
- ELMOD1 (ELMO domain containing 1)
- SLC4A1 (solute carrier family 4 member 1 (Diego blood group))
- ATP6V0A4 (ATPase H+ transporting V0 subunit a4)
- SCNN1B (sodium channel epithelial 1 subunit beta)
- SLC12A1 (solute carrier family 12 member 1)
- MYSM1 (Myb like, SWIRM and MPN domains 1)
- DBN1 (drebrin 1)

Gene list: increased circulating chloride level
Link: http://www.informatics.jax.org/searches/Phat.cgi?id=MP:0003019
